Organism: Homo sapiens
Source: Enrichr library Tabula Sapiens
Set type: marker genes of a cell type
Resource: https://tabula-sapiens-portal.ds.czbiohub.org/

Genes (99):
- RPS4X (ribosomal protein S4 X-linked)
- SELENBP1 (selenium binding protein 1)
- YBX1 (Y-box binding protein 1)
- BSG (basigin (Ok blood group))
- RPL21 (ribosomal protein L21)
- RPL29 (ribosomal protein L29)
- MT-CYB (mitochondrially encoded cytochrome b)
- BLVRB (biliverdin reductase B)
- MAP2K3 (mitogen-activated protein kinase kinase 3)
- GUK1 (guanylate kinase 1)
- TOP1 (DNA topoisomerase I)
- YBX3 (Y-box binding protein 3)
- RPL32 (ribosomal protein L32)
- GPX1 (glutathione peroxidase 1)
- EEF1A1 (eukaryotic translation elongation factor 1 alpha 1)
- RPL41 (ribosomal protein L41)
- H4C3 (H4 clustered histone 3)
- B2M (beta-2-microglobulin)
- FTL (ferritin light chain)
- OAZ1 (ornithine decarboxylase antizyme 1)
- RPL12 (ribosomal protein L12)
- RBM38 (RNA binding motif protein 38)
- SLC4A1 (solute carrier family 4 member 1 (Diego blood group))
- GLRX5 (glutaredoxin 5)
- SLC25A39 (solute carrier family 25 member 39)
- MT-CO1 (mitochondrially encoded cytochrome c oxidase I)
- TSC22D3 (TSC22 domain family member 3)
- HBA1 (hemoglobin subunit alpha 1)
- MIMS2 (mitochondrial inner membrane structural 2)
- EIF1 (eukaryotic translation initiation factor 1)
- RHAG (Rh associated glycoprotein)
- FTH1 (ferritin heavy chain 1)
- UBA52 (ubiquitin A-52 residue ribosomal protein fusion product 1)
- FAU (FAU ubiquitin like and ribosomal protein S30 fusion)
- RPL28 (ribosomal protein L28)
- RPS3 (ribosomal protein S3)
- RPL37 (ribosomal protein L37)
- HMBS (hydroxymethylbilane synthase)
- RPS8 (ribosomal protein S8)
- MYL6 (myosin light chain 6)
- RPS18 (ribosomal protein S18)
- FBXO7 (F-box protein 7)
- RPL8 (ribosomal protein L8)
- FECH (ferrochelatase)
- MKRN1 (makorin ring finger protein 1)
- RPS6 (ribosomal protein S6)
- SLC25A37 (solute carrier family 25 member 37)
- RPS27 (ribosomal protein S27)
- ATP5F1E (ATP synthase F1 subunit epsilon)
- RPS23 (ribosomal protein S23)
- MT-CO3 (mitochondrially encoded cytochrome c oxidase III)
- GYPB (glycophorin B (MNS blood group))
- RPL34 (ribosomal protein L34)
- RAD23A (RAD23 nucleotide excision repair protein A)
- RPL18 (ribosomal protein L18)
- TPT1 (tumor protein, translationally-controlled 1)
- RPL18A (ribosomal protein L18a)
- BNIP3L (BCL2 interacting protein 3 like)
- RPS24 (ribosomal protein S24)
- H1-2 (H1.2 linker histone, cluster member)
- RPL19 (ribosomal protein L19)
- HEMGN (hemogen)
- RPS2 (ribosomal protein S2)
- AHSP (alpha hemoglobin stabilizing protein)
- NCOA4 (nuclear receptor coactivator 4)
- HBD (hemoglobin subunit delta)
- CA1 (carbonic anhydrase 1)
- ALAS2 (5'-aminolevulinate synthase 2)
- TRIM58 (tripartite motif containing 58)
- RPLP0 (ribosomal protein lateral stalk subunit P0)
- RPS19 (ribosomal protein S19)
- GYPC (glycophorin C (Gerbich blood group))
- MT-ND3 (mitochondrially encoded NADH dehydrogenase 3)
- CA2 (carbonic anhydrase 2)
- PRDX2 (peroxiredoxin 2)
- RPL35A (ribosomal protein L35a)
- MT-CO2 (mitochondrially encoded cytochrome c oxidase II)
- HBA2 (hemoglobin subunit alpha 2)
- RPS15A (ribosomal protein S15a)
- RPLP1 (ribosomal protein lateral stalk subunit P1)
- RPS21 (ribosomal protein S21)
- PTMA (prothymosin alpha)
- RPL11 (ribosomal protein L11)
- SNCA (synuclein alpha)
- SEC62 (SEC62 preprotein translocation factor)
- TUBA1B (tubulin alpha 1b)
- MT-ATP6 (mitochondrially encoded ATP synthase 6)
- RPL30 (ribosomal protein L30)
- EIF1AY (eukaryotic translation initiation factor 1A Y-linked)
- SERF2 (small EDRK-rich factor 2)
- RPL7A (ribosomal protein L7a)
- RPS27A (ribosomal protein S27a)
- RPLP2 (ribosomal protein lateral stalk subunit P2)
- UBB (ubiquitin B)
- BPGM (bisphosphoglycerate mutase)
- RPS28 (ribosomal protein S28)
- HBB (hemoglobin subunit beta)
- RPS14 (ribosomal protein S14)
- RPS15 (ribosomal protein S15)

Set: Lymph Node-erythrocyte
